# Reduced hemoglobin A

Organism: Homo sapiens
Source: Human Phenotype Ontology gene annotations

Hemoglobin A (HbA) contains two globin alpha chains and two globin beta chains. HbA is normally the main adult hemoglobin, representing about 96-98 percent of all hemoglobin. This term represents a decreased in the proportion of HbA below this limit, and can be seen in various forms of thalassemia.

Genes with this phenotype in their diseases (1):
- HBB (hemoglobin subunit beta): Hemoglobin D disease (ORPHA:90039, frequent); Hemoglobin E disease (ORPHA:2133, frequent); Unstable beta globin chain variant disease (ORPHA:231226, very frequent); 1 more

Identifier: HP:0011905
Synonyms: Reduced haemoglobin A; Reduced HbA
Parent terms: is a Abnormal hemoglobin
